Transcription factor: NME2 (NME/NM23 nucleoside diphosphate kinase 2)
Species: Homo sapiens
Database: ChEA3 tissue library, lymphatic
Content: genes co-expressed with the factor in samples of this tissue

Co-expressed genes (300):
TMEM256, PRDX1, DHRS4, MTLN, MTX1, GABARAP, GFER, CCNQ, GPR162, ARL6IP4, PHB1, CDK3, RP13-512J5.1, MRPL36, HOXA3, LRRC75A, COX16, RP11-108M9.5, NOB1, MRPS2, RPS10, TOMM40, AK1, DDN, C1QTNF9B,
NSFL1C, RAB1B, UBE2L3, SRA1, CARHSP1, POLDIP2, ERVMER34-1, SULT1A2, MDP1, MYG1, FAM187A, OVCA2, TZMP1, AC027612.6, ST7, CSAG3, RAB3A, FDPS, NUPR2, AARSD1, LINC03124, PRR34, UBXN8, EEF2KMT, LBX2,
PAIP2, ACSM5, WDR77, RP11-756A22.7, SLC12A5, RP11-55J15.2, SLX1A, E2F4, CYP4F25P, ABHD16A, ZNF32, GLUD1P2, NUDT7, RP11-1223D19.1, NUDT22, RP11-23J9.6, REP15, SEC22B, LAP3, RP3-461F17.3, FTCDNL1, MPDU1, SULT1A3, OS9, NBDY,
AP003419.11, AKTIP, RPS21P4, XXBAC-BPG32J3.20, PINK1, NPPA, ZDHHC4, PYY2, LRRC7, ZNF593, RP11-104G3.2, ACBD6, PKD1L3, RP11-211N8.3, TAS2R1, RP11-403I13.9, CCDC196, JMJD8, CCDC192, RP11-403I13.4, UCHL3, ALX3, TMEM191B, RNY4P13, TRIOBP,
SERGEF, POM121L9P, RP11-69H7.2, AC000095.12, PPP1R2P1, C10orf143, RP11-403P17.5, ADAM7, CCDC181, CATSPERZ, MGAT2, TMEM191A, XX-FW81066F1.2, C16orf82, GPS2, CR848007.2, ZBTB45P1, PRPF31, TP53TG3D, RP11-113C12.4, SULT1A1, PPP1R2, ACOT6, RP13-33H18.1, RP11-266K4.1,
TUBA3C, PFN1P6, RP11-407P15.1, AC007272.3, CWC15, PFN1P3, RP11-236F9.2, ZBTB45, BTNL10P, BP-2171C21.2, CST13P, SCAMP1, INHCAP, SPNS1, MTRF1L, SYNJ2BP-COX16, AC010547.9, OR5BK1P, AC096579.13, RP11-50E11.2, AC004381.8, DCAF8L2, AGAP12P, CXorf51B, XXBAC-BPG181B23.6,
CSPG4P5, SLC50A1, RP11-250H24.2, AC144568.4, AC016582.2, RP1-152L7.5, ENO4, TMEM265, SNAPC5, KCTD11, SEPTIN14P19, DEFB109D, PSPC1P1, H3P4, RP11-141C7.2, RP11-402G3.3, ATG101, RPL23AP87, RNF185, HCG27, MLEC, RP11-111F5.5, CTD-2649C14.1, ZNRF2P2, RP11-23J9.7,
OR7E47P, RP11-382B18.5, AC092651.1, RP11-369J21.13, ADRB3, CTD-2666L21.1, GPR79P, SMIM10L2B, SMPDL3B, TSTD3P, GCSHP3, RP11-262H14.11, LGALS9, PRSS51, PPP1R2B, MRPL35P3, OR2C3, RP11-763B22.3, LSM1, SIX5, RP11-84A14.6, RP11-505K9.4, GCSHP5, NAA60, NKX6-2,
HOXA7, AC097374.2, RNASE3, NR2E3, GS1-259H13.13, ZBED1, VMA12, SMIM2, DNAAF4, RP5-937E21.8, BMS1P21, SULT1A4, MMP24OS, H2BC1, MED4, PRM2, NOL12, RP11-755J8.1, RITA1, RP11-795F19.5, HSFY2, VPS11, RP11-690I21.3, TSSK1B, PAGE2,
AC025263.3, CCDC197, TPTE, AC138028.1, SLC30A5, INCA1, ULK4P2, TMC3, SUGT1P1, BMS1P3, SMURF2P1, ESRRAP2, PDZK1P1, RCC1L, RP11-6L6.2, TRPC5OS, GPN1, RP11-553K23.2, RP13-210D15.9, RP11-574E24.3, RP11-249L12.1, STRIP1, LINC00674, ATE1OSP, RP3-511B24.5,
RP11-474N8.9, TRGV1, ACYP2, RFPL1, AC005779.2, OR2A1, ZNF883, RP11-392E22.5, RP11-1223D19.2, RP11-213G2.1, PTCHD3P1, PDXDC1, AC009120.3, BBOF1, PSMD7, RP11-113D6.10, C11orf97, ACSM4, RPL13, AAMDC, ADAM20P1, CSPG4P11, ADSL, TMEM202, RP11-244E17.1,
AC010980.2, TEN1, GAPDHS, RPL23AP34, FAM90A1, IGLL3P, RFPL3S, ABHD11, YTHDF3, RBBP4P2, RP11-402G3.5, CADM3, RP11-96C23.11, MRPL46, AF011889.5, DEFB109A, AC008694.3, HMGB3P20, RP11-112J1.3, ZBTB45P2, CT83, ST3GAL1P1, RASA4DP, RP11-322N21.2, SNX18P26
